Organism: Homo sapiens
Source: DSigDB
Evidence: PubChem bioassay activity

Targets (17):
- RGS4 (regulator of G protein signaling 4)
- SLC12A5 (solute carrier family 12 member 5)
- ALOX15 (arachidonate 15-lipoxygenase): Potency 12.5893 uM
- UBE2I (ubiquitin conjugating enzyme E2 I)
- POLB (DNA polymerase beta): Potency 50.1187 uM
- UBA2 (ubiquitin like modifier activating enzyme 2)
- KAT2A (lysine acetyltransferase 2A): Potency 11.2202 uM
- MCL1 (MCL1 apoptosis regulator, BCL2 family member)
- CYP1A2 (cytochrome P450 family 1 subfamily A member 2)
- KCNH2 (potassium voltage-gated channel subfamily H member 2)
- BAZ2B (bromodomain adjacent to zinc finger domain 2B): Potency 50.1187 uM
- SAE1 (SUMO1 activating enzyme subunit 1)
- NOD1 (nucleotide binding oligomerization domain containing 1)
- USP1 (ubiquitin specific peptidase 1): Potency 25.1189 uM; Potency 66.3116 uM
- MRGPRX1 (MAS related GPR family member X1)
- KCNQ1 (potassium voltage-gated channel subfamily Q member 1)
- DRD1 (dopamine receptor D1)

Compound: MK 886
